Organism: Homo sapiens
Source: Enrichr
Each entry lists marker genes of a cell type.

CD4+ T Cell Kidney Human: CD4, ITGAE, CD69, KLRG1, IL7R
CD4+ T Cell Liver Human: CD4, LTB, TIRAP, TNFRSF4, CD3D, IL7R
CD4+ T Cell Lung Human: CD4, IL2RA, CD8A, CD3E, CD3D, FOXP3, IL7R
CD4+ T Cell Lymphoid Tissue Human: CD5, LAG3, CD160, CD69, TNFRSF4
CD4+ T Cell Spleen Human: CD4, IL32, NCOR2, CD8A, CD3E, IL7R
CD4-CD28+ T Cell Peripheral Blood Human: ITGB2, IL2RA, FAS, TNFRSF8, BCL2
CD4-CD28- T Cell Peripheral Blood Human: ITGB2, IL2RA, FAS, TNFRSF8, BCL2
CD40LG+ T Helper Cell Bile Duct Human: GZMK, GZMA, IFNG, CD40LG, CD69, GZMH
CD56dim Natural Killer Cell Peripheral Blood Human: BSG, CXCR1, CX3CR1, B3GAT1, CD58, HLA-E
CD8 T Cell Lung Human: CD8B, CD8A, CD3G, CD40LG, CD3E
CD8+ T Cell Brain Human: PTPRC, CD8B, CD160, CD8A, CD3G, CD3E, CD3D
CD8+ T Cell Breast Human: CXCL10, CXCL9, STAT1, GZMB, HLA-DRA, GZMH, HLA-E, IDO1
CD8+ T Cell Epithelium Human: ITGA1, GNLY, ITGAE, GZMB, PRF1
CD8+ T Cell Lymph Human: ENTPD1, ITGAE, GZMB, CXCR5, PRF1, PDCD1
CD8+ T Cell Lymphoid Tissue Human: CD5, LAG3, CD160, CD69, TNFRSF4, TIGIT
CD8+ T Cell Nasal Polyp Human: NCR3, ZNF683, CD96, GZMB, GZMA, GZMH
CD8+ T Cell Skin Human: ENTPD1, GZMK, KLRK1, CD8B, CX3CR1, NKG7, CXCR5
CD8+ T Cell Spleen Human: CD4, IL32, NCOR2, CD8B, CD8A, KLRD1, CD3E, IL7R
CLEC10A+ Dendritic Cell Spleen Human: C1QB, CST3, CD74, CLEC10A, FCER1A, CD1C, LYZ
Cancer Cell Nerve Human: ASPM, PCDH9, TOP2A, PBK, GET1, EZH2
Cancer Cell Pancreas Human: MUC1, EPCAM, KARS1, GPC1, MYC, KRAS, WNT2, TP53
Cancer Cell Prostate Human: ATAD2, PFKFB4, UBE2T, WFDC2, EGFR, PIAS2
Cancer Stem Cell Intestine Human: SOX2, KLF5, POU5F1, PROM1, LGR5, NECTIN3, CD44
Cancer Stem Cell Lymph Human: PTPRC, ALDH1A1, ALDH2, ABCC6, CD27, CD34, MS4A1, CD44
Cancer Stem Cell Soft Tissue Human: MYC, BMI1, POU5F1, PROM1, CD44
Cancer Stem Cell Stomach Human: ITGA6, PROM1, LGR5, CD44, DLL4
Cancer Stem Cell Uterus Human: KRT17, SLC22A3, ITGA6, POU5F1, PROM1, CD34, CD44
Cancer-associated Fibroblast Breast Human: COL1A1, PDGFRB, PDGFRA, PDPN, CEL, THY1
Cancer-associated Fibroblast Colorectum Human: MFAP5, CALD1, CEL, IGFBP7, CXCL14
Cancer-associated Fibroblast Liver Human: SFRP4, COL1A1, LUM, FBLN1, S100A4, DCN
Cancer-associated Fibroblast Skin Human: PDGFRB, VCAN, YAP1, COL6A3, COL11A1, OLFML2B, DPP4
Cardiomyocyte Embryo Human: MYL7, MYL2, TNNT2, TNNI3, MYH7
Cardiomyocyte Heart Muscle Human: MYL2, TNNT2, IRX4, SCN5A, SIRPA, MYH7
Cardiosphere-derived Cell Heart Human: CXCL8, IL1B, GATA4, NKX2-5, TBX5, CXCL6
Cardiovascular Progenitor Cell Heart Human: FLT1, PDGFRA, HAND1, FLT4, ISL1, NKX2-5
Cartilage Progenitor Cell Cartilage Human: CENPF, UBE2C, MCAM, CKAP2, PCLAF, CDKN3, CDC20
Central Memory CD4+ T Cell Liver Human: LEF1, SOCS3, TSHZ2, MYC, SELL, NOSIP, TCF7, TIRAP
Central Memory CD4+ T Cell Spleen Human: LEF1, SOCS3, TSHZ2, MYC, SELL, NOSIP, TCF7, TIRAP
Central Memory T Cell Blood Human: CD4, CD8A, SELL, CD27, PASK, IL7R
Central Memory T Cell Undefined Human: EOMES, SELL, TBX21, CD28, CD27, IL7R

Collection: CellMarker 2024
